Organism: Homo sapiens
Source: Rat Genome Database Pathway Ontology annotations
Evidence codes: EXP inferred from experiment; ISO sequence orthology; TAS traceable author statement

Genes annotated directly (13):
- DAB1 (DAB adaptor protein 1): EXP from PID; TAS PMID:12764038
- FYN (FYN proto-oncogene, Src family tyrosine kinase): EXP from PID; ISO PMID:12778121
- GRIA1 (glutamate ionotropic receptor AMPA type subunit 1): ISO PMID:18237558
- GRIN2A (glutamate ionotropic receptor NMDA type subunit 2A): EXP from PID; ISO PMID:18237558
- GRIN2B (glutamate ionotropic receptor NMDA type subunit 2B): EXP from PID; ISO PMID:18237558
- ITGA3 (integrin subunit alpha 3): EXP from PID; ISO PMID:15583703
- ITGB1 (integrin subunit beta 1): EXP from PID; ISO PMID:15583703
- LRP8 (LDL receptor related protein 8): EXP from PID; TAS PMID:19846452
- PAFAH1B1 (platelet activating factor acetylhydrolase 1b regulatory subunit 1): EXP from PID; ISO PMID:17330141
- PAFAH1B2 (platelet activating factor acetylhydrolase 1b catalytic subunit 2): ISO PMID:17330141
- PAFAH1B3 (platelet activating factor acetylhydrolase 1b catalytic subunit 3): ISO PMID:17330141
- PIK3R1 (phosphoinositide-3-kinase regulatory subunit 1): EXP from PID; ISO PMID:17167084
- SRC (SRC proto-oncogene, non-receptor tyrosine kinase): TAS PMID:18237558

Genes annotated directly: EXP from PID (19):
- AKT1 (AKT serine/threonine kinase 1)
- ARHGEF2 (Rho/Rac guanine nucleotide exchange factor 2)
- CBL (Cbl proto-oncogene)
- CDK5 (cyclin dependent kinase 5)
- CDK5R1 (cyclin dependent kinase 5 regulatory subunit 1)
- CRKL (CRK like proto-oncogene, adaptor protein)
- GSK3B (glycogen synthase kinase 3 beta)
- LRPAP1 (LDL receptor related protein associated protein 1)
- MAP1B (microtubule associated protein 1B)
- MAP2K7 (mitogen-activated protein kinase kinase 7)
- MAP3K11 (mitogen-activated protein kinase kinase kinase 11)
- MAPK8 (mitogen-activated protein kinase 8)
- MAPT (microtubule associated protein tau)
- NCK2 (NCK adaptor protein 2)
- PIK3CA (phosphatidylinositol-4,5-bisphosphate 3-kinase catalytic subunit alpha)
- RAP1A (RAP1A, member of RAS oncogene family)
- RAPGEF1 (Rap guanine nucleotide exchange factor 1)
- RELN (reelin)
- VLDLR (very low density lipoprotein receptor)

Pathway: Reelin signaling pathway
The reelin signaling pathway regulates neuronal positioning and may also play a role in synaptic plasticity. The reelin gene appears to be downregulated in schizophrenic brains but the link between the reelin pathway and the disease remains to be established.
Identifier: PW:0000388
Parent terms: is a signaling pathway pertinent to the brain and nervous system; is a glycoprotein signaling pathway
Child terms with annotated genes: altered Reelin signaling pathway (11)
